PMC3706521 F4
Homo sapiens, Enrichr library PFOCR Pathways 2023

Study: PMC3706521
Set type: genes read from a pathway figure of a published paper
Resource: https://pfocr.wikipathways.org/

Genes (15):
- VEGFB (vascular endothelial growth factor B)
- PGF (placental growth factor)
- VEGFA (vascular endothelial growth factor A)
- VEGFC (vascular endothelial growth factor C)
- AKT1 (AKT serine/threonine kinase 1)
- NGF (nerve growth factor)
- TGFA (transforming growth factor alpha)
- VEGFD (vascular endothelial growth factor D)
- MMP9 (matrix metallopeptidase 9)
- KDR (kinase insert domain receptor)
- JUN (Jun proto-oncogene, AP-1 transcription factor subunit)
- CD36 (CD36 molecule (CD36 blood group))
- CDC42 (cell division cycle 42)
- GRB2 (growth factor receptor bound protein 2)
- CD47 (CD47 molecule)
